# pristanate-CoA ligase activity

Organism: Homo sapiens
Source: Gene Ontology annotations
Aspect: molecular function
Evidence codes: EXP inferred from experiment; IDA direct assay; IEA electronic annotation; ISS sequence or structural similarity

Catalysis of the reaction: ATP + pristanate + CoA = AMP + diphosphate + pristanoyl-CoA.

Genes annotated directly (2):
- ACSL1 (acyl-CoA synthetase long chain family member 1): enables, ISS; IEA
- SLC27A2 (solute carrier family 27 member 2): enables, IDA PMID:10198260; EXP PMID:9662422; IEA

Identifier: GO:0070251
Synonyms: pristanate:CoA ligase (AMP-forming); pristanoyl-CoA ligase activity
Parent terms: is a CoA-ligase activity
